# MET

Organism: Homo sapiens
Source: miEAA, miRTarBase mature

microRNAs (43):
hsa-miR-1-3p, hsa-miR-1-5p, hsa-miR-101-3p, hsa-miR-1257, hsa-miR-1262, hsa-miR-1303, hsa-miR-130a-3p, hsa-miR-133b, hsa-miR-137-3p, hsa-miR-139-5p, hsa-miR-144-3p, hsa-miR-144-5p, hsa-miR-148a-3p, hsa-miR-198, hsa-miR-199a-3p, hsa-miR-206, hsa-miR-218-5p, hsa-miR-23b-3p, hsa-miR-27a-3p, hsa-miR-27b-3p, hsa-miR-30a-5p, hsa-miR-31-5p, hsa-miR-320a-3p, hsa-miR-340-5p, hsa-miR-34a-3p,
hsa-miR-34a-5p, hsa-miR-34b-3p, hsa-miR-34b-5p, hsa-miR-34c-5p, hsa-miR-409-3p, hsa-miR-410-3p, hsa-miR-425-5p, hsa-miR-433-3p, hsa-miR-449a, hsa-miR-449b-5p, hsa-miR-449c-5p, hsa-miR-4506, hsa-miR-4701-3p, hsa-miR-545-5p, hsa-miR-562, hsa-miR-6736-5p, hsa-miR-7515, hsa-miR-802
